Organism: Danio rerio
Source: Alliance of Genome Resources disease annotations
Evidence codes: IEA electronic annotation

Associated genes (2):
- atp6v1e1a (ATPase H+ transporting V1 subunit E1a): implicated via orthology, IEA based on ATP6V1E1 (Hsa)
- atp6v1e1b (ATPase H+ transporting V1 subunit E1b): implicated via orthology, IEA based on ATP6V1E1 (Hsa)

Disease: autosomal recessive cutis laxa type IIC
An autosomal recessive cutis laxa type II classic type characterized by cardiovascular involvement that has material basis in homozygous mutation in the ATP6V1E1 gene on chromosome 22q11.
Identifier: DOID:0070140
Synonyms: ARCL2C; AUTOSOMAL RECESSIVE CUTIS LAXA TYPE 2C
Parent terms: is a autosomal recessive cutis laxa type II classic type
